Noise – S144 iModulon
Bacillus subtilis 168, iModulonDB, dataset nicolas

Function: Likely accounting for noisey RNA S144, an independent transcript
Category: Uncharacterized
Method: independent component analysis of an RNA expression compendium
Expression variance explained: 0.14%

Member genes:
- S144 (new_490527_490638_c): independent transcript
